LEAN BODY MASS
Homo sapiens, Enrichr library GWAS Catalog 2025

Set type: genes mapped to variants associated with a trait
Resource: https://www.ebi.ac.uk/gwas

Genes (50):
ADAMTSL3 ADGRV1 AKT2 APC2 ARHGAP20 BMP5 CALCR CCDC149 DGKI DPP6 DUSP11 EGFL7 FGF3 FOXK2 FSHR FTO GAD2 GCNT2 GPAM H1-8 HERC6 HSD17B11 IRS1 KAZN KCNC2
KCNMA1 KIAA0825 KLF12 KTN1 METTL2B NPAS3 PPFIA2 PPP4R1 PTPRD RHOBTB1 RSPO4 SETD7 SKAP1 SLC5A12 SLX4IP SMIM35 SNPH SYNPR SYTL4 TRIM25 TXNRD2 UBE2F UGT2B28 VCAN XXYLT1
